Organism: Homo sapiens
Source: Harmonizome dataset Pathway Commons Protein-Protein Interactions
Set type: interacting protein
Association: protein-protein associations from low-throughput or high-throughput protein-protein interaction data
Measurement: association by data aggregation

Genes (13):
- ATG16L1 (autophagy related 16 like 1)
- CASP10 (caspase 10)
- CASP8 (caspase 8)
- CDK6 (cyclin dependent kinase 6)
- CFLAR (CASP8 and FADD like apoptosis regulator)
- DEDD (death effector domain containing)
- GTF3C3 (general transcription factor IIIC subunit 3)
- HNF4A (hepatocyte nuclear factor 4 alpha)
- HNRNPAB (heterogeneous nuclear ribonucleoprotein A/B)
- NR2E3 (nuclear receptor subfamily 2 group E member 3)
- NRF1 (nuclear respiratory factor 1)
- RBFOX2 (RNA binding fox-1 homolog 2)
- RHOXF2 (Rhox homeobox family member 2)

Set: DEDD2
death effector domain containing 2. This gene encodes a nuclear-localized protein containing a death effector domain (DED). The encoded protein may regulate the trafficking of caspases and other proteins into the nucleus during death receptor-induced apoptosis. Alternative splicing results in multiple transcript variants. [provided by RefSeq, Jul 2012] (NCBI Entrez Gene Database, 162989)
Link: http://www.ncbi.nlm.nih.gov/gene/162989
